microRNA set: NONHSAG003641
Species: Homo sapiens
Database: miEAA, NPInter mature

microRNAs (6):
hsa-miR-185-3p, hsa-miR-34a-3p, hsa-miR-34c-5p, hsa-miR-449a, hsa-miR-449b-3p, hsa-miR-4644
